Gene list: abnormal lipid homeostasis
Species: Mus musculus (genes given as human orthologs)
Database: Harmonizome dataset MPO Gene-Phenotype Associations
Description: anomaly in the processes involved in the maintenance of an internal equilibrium of lipids in the fluids and tissues (Mammalian Phenotype Ontology, MP_0002118)
Link: http://www.informatics.jax.org/searches/Phat.cgi?id=MP:0002118
Set type: phenotype
Association: gene-phenotype associations from phenotyping studies of knockout mice
Measurement: association by various assays depending on phenotype

Genes (769):
RAPGEF3 PLD2 PTGIR PRKAB2 DLL1 MEN1 STAT6 MMP9 RGS4 CBX6 TLR2 PITPNM1 GPR39 AGPAT2 APOA4 PTGS2 ACSS1 CDKN1B PEMT RNF10 OCA2 GIT2 SCP2 G6PC3 PROX1
P2RX6 STARD3 CACNG3 ALDH16A1 CYP27A1 ASAH1 NR1H2 CHD7 GRID2 CCDC77 ALMS1 SIRT7 ABCB11 RETN PRKAB1 NPBWR1 RORA SETMAR ATP8B1 BPNT1 CD4 CERS3 ABCG8 KMT2B MBOAT7
OED GHR ORAI1 AGRP MCHR1 PLIN1 NCOA3 PDE6B PRF1 CEP19 PRKAR2B ARSK SCG5 ABCA1 PRLHR BSCL2 PTGES3 SCIMP NR2C2 IL21R TMEM68 LRP6 PLA2G3 CEL TRPV5
CLOCK ATG4B HCAR2 LMF1 NPC1L1 GBA2 HNF4A ACADS HADHA ARRDC3 UGT8 PTGDR2 PCTP FFAR3 RGN MTA1 INSIG1 SPTLC1 SREBF2 VAV3 NR5A2 NMU FFAR1 HSD17B7 OSBPL8
CLPS SLC9A3 DGKB FGF10 SLC5A10 GNMT IGFBP3 HPGD ABCC4 GAL TNFSF4 SGMS2 THRB IRS2 SYT1 FLG ALOX12B APOD NPC2 CYP46A1 ZBTB20 DECR1 IL25 CSF2 GNPAT
ABCG1 LIF ACOX1 NCOR1 LIPC GPD2 PDYN DGAT1 DEGS1 DNAJC15 TLR4 KIT BCO2 APC SCD CYP11B1 UTS2 SLC18A2 CBL PANK1 SLC10A2 SPP1 MLXIPL FABP1 CHRM3
CSPG4 CRTC2 MPV17 NXPH4 PEX11A SCARB1 MSTN ELOVL4 FOXA2 NPY2R CHD2 SFTPA1 ACD EGR1 EPB41L5 SOAT1 LOC102723475 NR1H4 STK11 FFAR2 SGPP1 NKX2-3 MARK4 ADCY8 AQP9
ELOVL2 PLIN2 KMT5B SLC38A10 CDKAL1 AGPS EPM2A PPARA GNAS HMGN3 SERPINA12 NDST3 ASPM ANGPTL6 PCSK9 ARHGEF4 SRA1 GUCY2C TSHR TGFB1 CDKN1A FOXA1 CERS1 CACNA1B LIPE
NRCAM PLA2G2D MYSM1 SLC20A1 EDARADD ABCC3 THEM5 FGL1 UCN TACR1 PRKCI MIR378A NPY6RP CAV1 PHEX INPP5K AGL ATP8B2 CHKA PLAT ELOVL6 SLC5A2 ABCA12 KISS1R OSMR
HRH1 NTRK2 APOC3 COQ4 LIPG MIR122 KCNA6 SAMD4A PCYT2 HPN HADHB CLTRN SLCO2A1 LCH PLTP SGPL1 STK39 NR1D2 HSD3B7 TRPC2 KLB UMOD LRP5 NR1H3 ELK4
FA2H AQP8 DBI ANGPTL8 USHBP1 NCOA6 NR1D1 AGT CCR2 CYP19A1 PPARD SOCS2 DHCR24 LMNA SLC13A5 PARVB PROP1 CRHR1 PEDS1 ALPI ABCA7 SMYD2 FABP4 LAMB2 HSD11B1
BAG3 NUAK2 MRAP2 DHCR7 XPA MIA2 INS NPY1R MC2R ACSL4 ABCD1 CRHR2 TNFAIP1 KCNE3 ADIPOQ PTGER4 PRKCD GLG1 USP33 RASA3 SLCO1B3 CREBBP SLC2A2 CD44 WWOX
SIRT2 GPBAR1 TNF LPL CRTC3 ST3GAL5 GALR3 SPTLC2 INSR VDR COL4A5 LYPD3 PTDSS1 GCK PRKG1 CDH23 PEX1 LPAR3 ABHD12 JUND XDH SIRT3 GALC AHSG DGAT2
DOP1B EHHADH ACSBG1 TERF2IP G6PC2 ABCA2 RASGRF1 ILKAP COL18A1 UBE2B LPCAT1 SORBS1 MUC2 TSC1 SLC27A1 ACTB SC5D CLDN16 P2RY13 CIB2 NR1I3 FOXO1 LCAT PLIN4 UACA
TBXA2R CPT1C TM9SF4 MC4R IFITM1 SETD1A CYB561 TLR5 DIXDC1 MAPK8IP1 SLC3A1 C3 CPT1A SMPD1 APOC1 GLIS3 CHKB ACACB PLA2G6 NEGR1 PDE3B ASIP OXCT1 ADIPOR1 CYP11A1
MARK2 AKT2 PIK3C2A DAGLA ABCA3 VGF ADCYAP1 ADORA2B IRS1 SLC27A5 OPA3 FABP6 APOA1 MYO6 NR0B1 UBR1 ALOXE3 PIKFYVE GPIHBP1 APOBEC1 USH1C CIDEC PTGIS ASAH2 SOAT2
DUSP1 AVPR1A DRD2 IL1B AEBP1 FABP2 NSUN2 MBTPS1 GATM C5AR2 NPL BGLAP FGF21 UCN2 UCP1 CERS2 BTK CPE SLC4A4 RARRES2 SGO2 POMC TRPC3 BSND ADCY10
TRAF3 AKT1 TNS2 CES1 WRN CCKAR SFTPD TCEAL9 NR3C2 FAM117B SEC24A ESR1 TGFBR2 HSD11B2 SIRT6 SLC4A5 BRD2 ITPRID2 CAT MTTP ECI1 HMGN1 ADGRG6 PLIN5 SFRP5
PDZK1 ARSA NXNL1 SLC16A2 GNA11 PIK3CB CD36 CTF1 DBH APOE SIK3 WNK4 APOB GRIN2D SEC16B GYS2 GUSB PIK3R1 ABCC2 ADRA1B OMA1 LCLAT1 PLP1 CCDC120 APOA2
SMPD3 PPP1R3C SAR1B RETREG3 BCAT2 CYP24A1 SOD2 LEP SERF1A LPIN1 LEPR NPHP3 CRBN SLC34A3 SLC37A4 PLVAP APOF TBC1D1 RGS16 NPY5R GPAM AP2A2 CCL13 PNLIP APOM
G6PC1 CEACAM1 CEBPB DLK1 NEDD4L PMCH IL10 NR5A1 TBC1D10A PNLIPRP2 SLC13A1 GPRC6A CERS6 VAMP7 NEU4 ELOVL1 SLC26A3 PRLH PHYH NQO1 JAK1 LIPA NR3C1 MTHFR ACOT13
DDIT3 WHRN SGK1 STARD4 HNF1A GHRHR XPNPEP1 KLF15 MUC1 MGAT4A ACOT11 PLAGL2 GALNT3 TCF7 SLC34A2 ANGPTL4 KDM3A BMAL1 SPART PRKAA2 ALOX5AP MFSD2A FGF23 DLG2 MBOAT4
ENTPD5 ZEB1 PPM1L SLC25A13 PEX2 PLA2G15 ADIPOR2 BBS12 ANGPTL3 IFT88 SREBF1 LDLRAP1 LIPI CYP8B1 UHMK1 CFTR ARHGDIA TYK2 CYSLTR2 BCO1 RSBN1 BHMT SAA1 SELENOM TMEM167A
PLPP3 NOS2 DARS2 CERT1 CYP7B1 SLC16A1 DIO1 BBS4 PCMT1 MOGAT2 UCP3 LDLR HPRT1 CRTC1 REG3G APOA5 G0S2 SLC51A TBC1D4 NOS1 IFT80 SNAP47 BBS5 AGTR2 SEC14L2
HTR2C CYB5R4 PDK4 CIDEA MIER1 H6PD CXCL14 AMACR FFAR4 MAP3K1 PLA2G12B RRM2B VAV2 CLDN7 FADS2 UBE3B PON2 SFTPB PPARG DHRS2 TNKS GC SCNN1B CNOT3 CTH
KCNK3 DKK3 DBN1 NCEH1 POR MYG1 MGAT4B PSEN1 TXNIP LGALS12 SERPINE1 REN PITPNA KPNA1 ABCB4 ABCG5 FTO PPP1R3B FKBP5 PITX3 ASNS GTF2IRD1 MPG AVPR1B HIF1AN
SLC23A2 SSTR1 LONRF3 SLC34A1 PCK1 SERTAD2 ELMOD1 SST CYP7A1 INPPL1 PEX7 CIDEB SLC2A8 VLDLR VANGL2 SLC40A1 CCDC80 CAVIN1 TTPA MECP2 MYO7A LAMA2 NPC1 RAI1 CISD2
PLA2G10 MALRD1 ABCG4 PON1 PPARGC1A SLC25A4 SEC61A1 ESRRA NOS3 CEBPA PLA2G1B RNF7 HCN4 CRH ABCD2 PSAP SLC2A4 AKAP9 ACADVL CHGA MTRF1L STARD10 HSD17B4 PTGS1 TRA2B
AZGP1 NPR1 FABP7 ATP1A1 ABHD5 GCGR PDE8B NDUFS6 PDE10A ANKRD26 STEAP4 PRPSAP2 SESN2 ERCC1 HCAR1 OSTM1 PPARGC1B ALOX5 MBP ACADL CAPZB AQP7 EDN2 MC3R NR0B2
TBX19 AQP12A IL1RN GPX1 ATXN2 GPR12 GSTK1 STK32A CNR1 STAR AHCYL1 TUB DNAJC5G TMC6 ADGRF5 SERPINA6 GPR26 FADS1 DLG4 GRHL3 DAGLB PTPN1 NEIL1 TBC1D2B PABPC4
DDI2 SULT2B1 MCF2L NAPEPLD CYP11B2 WFS1 AQP3 THRA CP PNPLA2 PLSCR3 MGLL KL FABP3 ABCC6 NCOA5 PTGES HADH THRSP
